GO term: farnesyl diphosphate catabolic process
Species: Gallus gallus
Database: Gene Ontology annotations
Description: The chemical reactions and pathways resulting in the breakdown of farnesyl diphosphate.
Identifier: GO:0045339
Synonyms: farnesyl diphosphate breakdown; farnesyl diphosphate catabolism; farnesyl diphosphate degradation
Parent terms: is a phospholipid catabolic process; is a terpenoid catabolic process; is a farnesyl diphosphate metabolic process
Aspect: biological process
Evidence codes: IEA electronic annotation

Genes annotated directly (1):
- A0A8V0YSP1: involved in, IEA
